Structure: embryonic/larval labral nerve
Species: Drosophila melanogaster
Database: Alliance of Genome Resources curated wild-type expression
Description: Nerve of the larval head that carries axons from the labral sense organs (dorsal pharyngeal sense organ, dorsopharyngeal organ and pharyngeal chordotonal organ) to the tritocerebrum (Schmidt-Ott et al., 1994; Hartenstein et al., 2018; Kendroud et al., 2018). It joins the hypopharyngeal nerve and the frontal connective to form the pharyngeal nerve (Hartenstein et al., 2018; Kendroud et al., 2018).
Identifier: FBbt:00001966
Synonyms: LbrN
Parent terms: is a embryonic/larval head nerve; is a labral nerve; part of larval labral segment

Genes expressed here (1):
- lilli (lilliputian): (third instar larval stage, in situ reporter) PMID:12373781
